positive regulation of homotypic cell-cell adhesion
Gallus gallus, Gene Ontology annotations

Any process that activates or increases the frequency, rate, or extent of homotypic cell-cell adhesion.

Identifier: GO:0034112
Parent terms: is a positive regulation of cell-cell adhesion; is a regulation of homotypic cell-cell adhesion
Regulates: positively regulates homotypic cell-cell adhesion
Child terms with annotated genes: positive regulation of platelet aggregation (3)
Aspect: biological process
Evidence codes: IEA electronic annotation

Genes annotated directly (3):
- JAK1 (Janus kinase 1): involved in, IEA
- TNFSF11 (tumor necrosis factor superfamily member 11): involved in, IEA
- CTNNB1 (catenin beta 1): involved in, IEA

Further genes annotated to more specific terms (3):
EMILIN2, PDPN, MMRN1
